# positive regulation of smooth muscle cell chemotaxis

Organism: Mus musculus
Source: Gene Ontology annotations
Aspect: biological process
Evidence codes: IEA electronic annotation; ISO sequence orthology; ISS sequence or structural similarity

Any process that activates or increases the frequency, rate, or extent of smooth muscle cell chemotaxis.

Genes annotated directly (5):
- Aif1 (allograft inflammatory factor 1): involved in, ISS; IEA; ISO
- Lpar1 (lysophosphatidic acid receptor 1): involved in, ISO; IEA
- Mdk (midkine): involved in, ISS; IEA; ISO
- Nrp1 (neuropilin 1): involved in, ISO; IEA
- Pdgfd (platelet-derived growth factor, D polypeptide): involved in, ISO; IEA

Identifier: GO:0071673
Synonyms: up regulation of smooth muscle cell chemotaxis; up-regulation of smooth muscle cell chemotaxis; upregulation of smooth muscle cell chemotaxis
Parent terms: is a positive regulation of smooth muscle cell migration; is a positive regulation of chemotaxis; is a regulation of smooth muscle cell chemotaxis
Regulates: positively regulates smooth muscle cell chemotaxis
